TRPA1
Homo sapiens, miEAA, NPInter mature

microRNAs (12):
- hsa-miR-370-3p
- hsa-miR-539-3p
- hsa-miR-185-3p
- hsa-miR-142-3p
- hsa-miR-485-3p
- hsa-miR-181b-3p
- hsa-miR-493-5p
- hsa-miR-532-3p
- hsa-miR-1298-5p
- hsa-miR-22-3p
- hsa-miR-4306
- hsa-miR-4644
